Organism: Homo sapiens
Source: Probes & Drugs

Targets (4):
- EED (embryonic ectoderm development): biochemical pActivity 7.8
- EZH1 (enhancer of zeste 1 polycomb repressive complex 2 subunit): biochemical pActivity 7.12
- EZH2 (enhancer of zeste 2 polycomb repressive complex 2 subunit): inhibitor; biochemical pActivity 8.0; cellular pActivity 7.56; drug target
- SUZ12 (SUZ12 polycomb repressive complex 2 subunit): biochemical pActivity 7.8

Compound: GSK126
